UC-1 iModulon
Escherichia coli K-12 MG1655, iModulonDB, dataset modulome

Function: Unknown
Category: Unknown
Method: independent component analysis of an RNA expression compendium
Expression variance explained: 0.48%

Member genes:
- yacL (b0119): UPF0231 family protein YacL [Function unknown]
- rpnC (b0132): recombination-promoting nuclease RpnC [Replication, recombination and repair]
- ybbC (b0498): PF15631 family protein YbbC [Function unknown]
- ycaK (b0901): putative NAD(P)H-dependent oxidoreductase YcaK [Function unknown]
- msyB (b1051): acidic protein that suppresses heat sensitivity of a secY mutant [Function unknown]
- yncJ (b1436): protein YncJ [Function unknown]
- ydfT (b1559): Qin prophage; putative antitermination protein Q [Transcription]
- fumD (b1675): fumarase D [Function unknown]
- yeaQ (b1795): PF04226 family protein YeaQ [Function unknown]
- dsrB (b1952): protein DsrB [Function unknown]
- yodC (b1957): protein YodC [Function unknown]
- yegR (b2085): uncharacterized protein YegR
- cas2 (b2754): CRISPR-associated endoribonuclease Cas2 [Replication, recombination and repair]
- glgS (b3049): surface composition regulator [Function unknown]
- yjdI (b4126): PF06902 family protein YjdI [Function unknown]
- yjdJ (b4127): putative N-acetyltransferase YjdJ [Function unknown]
- arfA (b4550): alternative ribosome-rescue factor A [Function unknown]
